oocyte number decreased WBPhenotype:0001944
Caenorhabditis elegans, WormEnrichr library Phenotypes WormBase 2018

Set type: genes associated with a phenotype

Genes (329):
abcf-1, aco-2, acs-1, act-4, algn-2, apb-1, apc-1, apc-11, apc-17, apc-2, aps-3, asb-1, atad-3, atln-1, atp-2, B0250.3, bath-44, bcas-2, bud-13, bud-31, byn-1, C01B9.1, C05C8.7, C14C11.4, C36A4.4,
C47G2.3, C49A9.9, C56A3.10, C56A3.9, cal-6, cars-1, cars-2, cbp-1, cdc-25.1, cdk-1, ced-3, chc-1, chs-1, cki-1, clec-208, cmd-1, cmtr-1, cogc-2, cogc-4, col-131, copd-1, cpsf-1, cra-1, csn-2, csn-6,
ctps-1, cyb-3, cyc-2.1, czw-1, dad-1, dars-1, dgtr-1, dhc-1, dlc-1, dut-1, dvc-1, dyn-1, E02H9.3, ect-2, eef-1A.1, eef-1G, eftu-2, egg-3, egl-45, eif-1, eif-2Bdelta, eif-2beta, eif-2gamma, eif-3.B, eif-3.C,
eif-3.I, elt-2, emb-1, erfa-1, erfa-3, erh-2, exos-9, F01G10.9, F15D3.4, F21D12.2, F21D5.7, F26C11.3, F29G6.1, F32D8.13, F32D8.5, F37C12.14, F38A1.8, F40H6.6, F59E12.17, F59H6.3, fasn-1, fbxb-72, fib-1, gars-1, gfat-2,
ggtb-1, gld-1, glp-4, grl-10, his-47, his-57, his-61, his-65, his-68, hmg-3, hmgr-1, hmgs-1, hrpr-1, hsp-1, hsp-4, iff-1, ifg-1, ify-1, imb-3, inx-14, inx-8, inx-9, itr-1, K06B9.2, K07F5.14,
K10F12.6, kars-1, lars-1, let-526, let-607, let-70, let-765, let-767, lin-3, lpd-2, lpd-7, lpin-1, lsm-5, mat-3, mcm-6, mdt-15, mdt-17, mek-2, mog-5, mpk-1, mrpl-47, mrps-10, mup-2, mup-4, nars-1,
ndab-2, ned-8, nhr-112, nkb-1, nmy-2, noah-2, nol-56, npp-10, npp-20, npp-7, nspb-1, nspb-2, nspb-3, nspb-4, nspb-5, nssp-34, ooc-4, osgn-1, ostb-1, pap-1, pat-3, pat-4, pcf-11, pcn-1, pdha-1,
perm-1, perm-2, perm-5, pes-8, pigb-1, pitp-1, plc-1, plrg-1, pnk-1, pod-1, pop-1, prp-19, prp-38, prp-4, prp-8, puf-3, R09E10.6, R186.3, R186.8, rab-11.1, rab-5, rab-6.2, ran-1, ran-2, rars-1,
rbx-1, rei-2, rga-3, rho-1, rig-6, rike-1, rmd-1, rme-8, rnr-1, rnr-2, rpb-11, rpb-2, rpc-25, rpl-10a, rpl-10L, rpl-11.1, rpl-12, rpl-13, rpl-14, rpl-15, rpl-17, rpl-18, rpl-18A, rpl-19, rpl-21,
rpl-22, rpl-23, rpl-23A.2, rpl-24, rpl-26, rpl-3, rpl-30, rpl-31, rpl-35, rpl-36, rpl-39, rpl-4, rpl-5, rpl-6, rpl-7, rpl-7A, rpl-8, rpl-9, rplp-0, rpn-6.1, rps-10, rps-11, rps-12, rps-13, rps-14,
rps-15, rps-17, rps-19, rps-20, rps-21, rps-23, rps-24, rps-26, rps-27A, rps-28, rps-3A, rps-5, rps-6, rps-7, rps-8, rps-9, rrsr-1, sam-4, sca-1, sec-23, sec-24.2, sec-5, skp-1, sna-3, snr-2,
snr-4, snr-5, snr-7, spcs-1, spg-7, spin-2, spk-1, spl-1, sptf-3, srpa-68, syf-1, syf-3, syx-5, T02H6.11, T04A8.7, T07A9.14, T07D10.8, T07G12.8, T26G10.1, tads-1, teg-4, thoc-2, timm-23, tkr-3, tomm-40,
tost-1, tpst-2, trcs-1, ttr-14, txdc-9, ubq-1, ubq-2, ucr-1, unc-32, unc-45, uri-1, utp-14, vab-15, vha-11, vha-12, vha-17, vps-4, vtip-1, W02A11.6, Y39B6A.49, Y48G8AL.7, Y51A2A.4, Y51H7C.41, Y54G2A.15, Y57G7A.5,
Y73B3A.18, Y75B12A.1, ykt-6, ZC434.4
